embryonic camera-type eye morphogenesis
Canis lupus familiaris, Gene Ontology annotations

The process in which the anatomical structures of the eye are generated and organized during embryonic development.

Identifier: GO:0048596
Parent terms: is a embryonic eye morphogenesis; part of embryonic camera-type eye development; part of camera-type eye morphogenesis
Child terms with annotated genes: optic vesicle morphogenesis (1); embryonic camera-type eye formation (5)
Aspect: biological process
Evidence codes: IEA electronic annotation

Genes annotated directly: involved in, IEA (4):
FZD5 HIPK2 TBX2 TH

Further genes annotated to more specific terms (6):
PHACTR4, PROX1, SIX3, SOX11, STRA6, TWIST1
